Organism: Homo sapiens
Source: Human Phenotype Ontology gene annotations

Genes with this phenotype in their diseases (1):
- DLX3 (distal-less homeobox 3): Tricho-dento-osseous syndrome (ORPHA:3352, frequent)

Phenotype: Obliteration of the calvarial diploe
Absence of the spongy bone structure (or tissue) of the internal part of the skull cap (i.e., of the calvarial diploe).
Identifier: HP:0030312
Synonyms: Obliteration of cranial cancellous bone
Parent terms: is a Abnormal calvaria morphology
